# Lupus erythematosus

Organism: Homo sapiens
Source: Enrichr library Jensen DISEASES
Set type: genes associated with a disease
Resource: http://diseases.jensenlab.org/

Genes (77):
- SERPINC1 (serpin family C member 1)
- APOH (apolipoprotein H)
- CENPB (centromere protein B)
- C3W5P5
- RPS2 (ribosomal protein S2)
- DNMT1 (DNA methyltransferase 1)
- SNRPD1 (small nuclear ribonucleoprotein D1 polypeptide)
- IRAK1 (interleukin 1 receptor associated kinase 1)
- C1QB (complement C1q B chain)
- FCGR2B (Fc gamma receptor IIb)
- TNFRSF17 (TNF receptor superfamily member 17)
- CDR1 (cerebellar degeneration related 1)
- C1QA (complement C1q A chain)
- SNRPB (small nuclear ribonucleoprotein polypeptides B and B1)
- SLC15A4 (solute carrier family 15 member 4)
- SSB (small RNA binding exonuclease protection factor La)
- SLAMF1 (signaling lymphocytic activation molecule family member 1)
- SNRNP70 (small nuclear ribonucleoprotein U1 subunit 70)
- LYZ (lysozyme)
- CFP (complement factor properdin)
- NT5C (5', 3'-nucleotidase, cytosolic)
- SLAMF6 (SLAM family member 6)
- TLR9 (toll like receptor 9)
- TNFRSF13B (TNF receptor superfamily member 13B)
- H1-0 (H1.0 linker histone)
- MX1 (MX dynamin like GTPase 1)
- ADIRF (adipogenesis regulatory factor)
- IL31RA (interleukin 31 receptor A)
- LIAS (lipoic acid synthetase)
- CYCS (cytochrome c, somatic)
- SNRPA (small nuclear ribonucleoprotein polypeptide A)
- SNRPD3 (small nuclear ribonucleoprotein D3 polypeptide)
- TRIM21 (tripartite motif containing 21)
- RO60 (Ro60, Y RNA binding protein)
- F2 (coagulation factor II, thrombin)
- SIGLEC1 (sialic acid binding Ig like lectin 1)
- LYN (LYN proto-oncogene, Src family tyrosine kinase)
- CAMK4 (calcium/calmodulin dependent protein kinase IV)
- TLR8 (toll like receptor 8)
- C1R (complement C1r)
- PSMB6 (proteasome 20S subunit beta 6)
- COX5A (cytochrome c oxidase subunit 5A)
- TLR7 (toll like receptor 7)
- TREX1 (three prime repair exonuclease 1)
- CLEC4C (C-type lectin domain family 4 member C)
- DUSP5 (dual specificity phosphatase 5)
- IRF7 (interferon regulatory factor 7)
- AIM2 (absent in melanoma 2)
- LCN2 (lipocalin 2)
- TNFRSF13C (TNF receptor superfamily member 13C)
- CALR (calreticulin)
- TRIAP1 (TP53 regulated inhibitor of apoptosis 1)
- THBD (thrombomodulin)
- LARP6 (La ribonucleoprotein 6, translational regulator)
- PRTN3 (proteinase 3)
- C3 (complement C3)
- F3 (coagulation factor III, tissue factor)
- SYK (spleen associated tyrosine kinase)
- EMB (embigin)
- MBL2 (mannose binding lectin 2)
- SLK (STE20 like kinase)
- CD79A (CD79a molecule)
- ITGAL (integrin subunit alpha L)
- SERPING1 (serpin family G member 1)
- H2AC18 (H2A clustered histone 18)
- C1S (complement C1s)
- DNASE1L3 (deoxyribonuclease 1L3)
- TLR5 (toll like receptor 5)
- TNFSF12 (TNF superfamily member 12)
- MPO (myeloperoxidase)
- H2AC20 (H2A clustered histone 20)
- IL3RA (interleukin 3 receptor subunit alpha)
- H2BC21 (H2B clustered histone 21)
- RC3H1 (ring finger and CCCH-type domains 1)
- TNFRSF12A (TNF receptor superfamily member 12A)
- CD70 (CD70 molecule)
- HMGB1 (high mobility group box 1)
